microRNA set: GUGUGUC
Species: Mus musculus
Database: miEAA, miRBase Seed family mature

microRNAs (1):
- mmu-miR-6903-3p
